Organism: Homo sapiens
Source: CellMarker 2.0
Tissue: Skin
Condition: normal

Marker genes (1):
- FAP (fibroblast activation protein alpha): experiment (PMID 35013299)

Cell type: Pan-fibroblast, Skin
Papers: Single cell transcriptomic landscape of diabetic foot ulcers. Nature communications 2022 (PMID 35013299)
